Organism: Macaca mulatta
Source: Gene Ontology annotations
Aspect: molecular function
Evidence codes: IEA electronic annotation

Genes annotated directly (1):
- IPMK (inositol polyphosphate multikinase): enables, IEA

Further genes annotated to more specific terms (10):
IP6K2, IPPK, ITPK1, ITPKA, PPIP5K1, IP6K1, ITPKB, ITPKC, PPIP5K2, IP6K3

GO term: inositol phosphate kinase activity
Catalysis of the reaction: inositol phosphate + ATP = inositol phosphate + ADP.
Identifier: GO:0180030
Parent terms: is a kinase activity
Child terms with annotated genes: inositol-1,3,4,5,6-pentakisphosphate kinase activity (3); inositol hexakisphosphate kinase activity (8); diphosphoinositol pentakisphosphate kinase activity (5); inositol tetrakisphosphate kinase activity (2); inositol trisphosphate kinase activity (5); inositol 5-diphosphate pentakisphosphate 5-kinase activity (3); diphosphoinositol tetrakisphosphate kinase activity (3); inositol pentakisphosphate kinase activity (1)
